FBXL2
Homo sapiens, miEAA, NPInter mature

microRNAs (40):
hsa-miR-1253 hsa-miR-125b-2-3p hsa-miR-1262 hsa-miR-1283 hsa-miR-134-5p hsa-miR-146a-3p hsa-miR-146b-3p hsa-miR-187-3p hsa-miR-20a-3p hsa-miR-2116-3p hsa-miR-216a-3p hsa-miR-219a-1-3p hsa-miR-23a-3p hsa-miR-23b-3p hsa-miR-27a-3p hsa-miR-27b-3p hsa-miR-3120-3p hsa-miR-3125 hsa-miR-3189-3p hsa-miR-32-3p hsa-miR-324-3p hsa-miR-329-3p hsa-miR-33a-3p hsa-miR-33b-3p hsa-miR-367-3p
hsa-miR-370-3p hsa-miR-374b-3p hsa-miR-425-3p hsa-miR-4309 hsa-miR-488-3p hsa-miR-508-3p hsa-miR-510-5p hsa-miR-512-3p hsa-miR-513a-3p hsa-miR-635 hsa-miR-642a-5p hsa-miR-7-2-3p hsa-miR-877-3p hsa-miR-888-3p hsa-miR-922
